adult fruitless aIP-e (male) neuron
Drosophila melanogaster, Alliance of Genome Resources curated wild-type expression

Adult male fruitless neuron with its soma lateral to the lateral horn, ventral to aSP-k (aSP8), and arborization only in the ipsilateral hemisphere, including the lateral horn (Yu et al., 2010). It develops from neuroblast BLAv2 (VLPl2) (Ito et al., 2013). There are approximately 27 of these cells per hemisphere (Cachero et al., 2010).

Identifier: FBbt:00110591
Synonyms: adult male fruitless aSP9 neuron; male aIP-e neuron; male AL6a neuron; male LC2 neuron
Parent terms: is a adult fruitless aIP-e neuron; part of male organism

Genes expressed here (1):
- fru (fruitless): (adult stage, in situ reporter) PMID:24440391; (adult stage, in situ reporter) PMID:18786359
